# programmed necrotic cell death

Organism: Mus musculus
Source: Gene Ontology annotations
Aspect: biological process
Evidence codes: IDA direct assay; IMP mutant phenotype; ISO sequence orthology; ISS sequence or structural similarity

A necrotic cell death process that results from the activation of endogenous cellular processes, such as signaling involving death domain receptors or Toll-like receptors.

Genes annotated directly (11):
- Atg9a (autophagy related 9A): involved in, IMP PMID:27811852
- Atg9b (autophagy related 9B): involved in, ISS
- Casp1 (caspase 1): acts upstream of or within, IDA PMID:16429160
- Irf3 (interferon regulatory factor 3): acts upstream of or within, IMP (occurs in macrophage) PMID:23770239
- Map3k5 (mitogen-activated protein kinase kinase kinase 5): acts upstream of or within, IMP (occurs in fibroblast) PMID:18007661
- Mapk8 (mitogen-activated protein kinase 8): acts upstream of or within, IMP (occurs in fibroblast) PMID:18007661
- Ninj1 (ninjurin 1): involved in, IDA PMID:37980412; ISO
- Nlrp1a (NLR family, pyrin domain containing 1A): acts upstream of or within, IDA PMID:16429160
- Ripk1 (receptor (TNFRSF)-interacting serine-threonine kinase 1): involved in, IMP (occurs in cardiac muscle cell; part of cellular response to hydrogen peroxide) PMID:27258785
- Ripk3 (receptor-interacting serine-threonine kinase 3): involved in, IMP (occurs in cardiac muscle cell; part of cellular response to hydrogen peroxide) PMID:27258785
- Traf2 (TNF receptor-associated factor 2): acts upstream of or within, IMP (occurs in fibroblast) PMID:18007661

Further genes annotated to more specific terms (20):
Alkbh7, Bax, Birc2, Birc3, Cyld, Fadd, Fas, Fasl, Ipmk, Itpk1, Mlkl, Nlrp6, Pgam5, Ppif, Pygl, Tlr3, Tnf, Trp53, Trpm7, Zbp1

Identifier: GO:0097300
Synonyms: programmed cell death by necrosis
Parent terms: is a programmed cell death
Child terms with annotated genes: necroptotic process (20); regulation of mitochondrial membrane permeability involved in programmed necrotic cell death (3)
